Gene set: SPP1
Species: Homo sapiens
Database: Harmonizome dataset Pathway Commons Protein-Protein Interactions
Description: secreted phosphoprotein 1. The protein encoded by this gene is involved in the attachment of osteoclasts to the mineralized bone matrix. The encoded protein is secreted and binds hydroxyapatite with high affinity. The osteoclast vitronectin receptor is found in the cell membrane and may be involved in the binding to this protein. This protein is also a cytokine that upregulates expression of interferon-gamma and interleukin-12. Several transcript variants encoding different isoforms have been found for this gene. [provided by RefSeq, Oct 2011] (NCBI Entrez Gene Database, 6696)
Link: http://www.ncbi.nlm.nih.gov/gene/6696
Set type: interacting protein
Association: protein-protein associations from low-throughput or high-throughput protein-protein interaction data
Measurement: association by data aggregation

Genes (106):
- THBS1 (thrombospondin 1)
- USP8 (ubiquitin specific peptidase 8)
- CC2D1B (coiled-coil and C2 domain containing 1B)
- TPT1 (tumor protein, translationally-controlled 1)
- GRIPAP1 (GRIP1 associated protein 1)
- MAP3K1 (mitogen-activated protein kinase kinase kinase 1)
- ITGAV (integrin subunit alpha V)
- ITGB5 (integrin subunit beta 5)
- AFF4 (ALF transcription elongation factor 4)
- CD44 (CD44 molecule (IN blood group))
- LGALS1 (galectin 1)
- FN1 (fibronectin 1)
- LRRC4 (leucine rich repeat containing 4)
- MRPL23 (mitochondrial ribosomal protein L23)
- RPL15 (ribosomal protein L15)
- NACA (nascent polypeptide associated complex subunit alpha)
- EIF3K (eukaryotic translation initiation factor 3 subunit K)
- CDC42 (cell division cycle 42)
- COMMD1 (copper metabolism domain containing 1)
- DCX (doublecortin)
- CIMIP5 (ciliary microtubule inner protein 5)
- VTN (vitronectin)
- SEC24C (SEC24 homolog C, COPII component)
- RAC1 (Rac family small GTPase 1)
- CDC50A (cell division cycle 50 P4-ATPase accessory subunit A)
- PRKACB (protein kinase cAMP-activated catalytic subunit beta)
- PRKG1 (protein kinase cGMP-dependent 1)
- COPS5 (COP9 signalosome subunit 5)
- PLD3 (phospholipase D family member 3)
- PRKCA (protein kinase C alpha)
- RPS13 (ribosomal protein S13)
- RPL13 (ribosomal protein L13)
- PARP1 (poly(ADP-ribose) polymerase 1)
- RAPGEF2 (Rap guanine nucleotide exchange factor 2)
- FTH1 (ferritin heavy chain 1)
- PTK2B (protein tyrosine kinase 2 beta)
- ITGB6 (integrin subunit beta 6)
- CACNG4 (calcium voltage-gated channel auxiliary subunit gamma 4)
- ATP5PB (ATP synthase peripheral stalk-membrane subunit b)
- RBBP6 (RB binding protein 6, ubiquitin ligase)
- EEF1A1 (eukaryotic translation elongation factor 1 alpha 1)
- SGTA (small glutamine rich tetratricopeptide repeat co-chaperone alpha)
- TTC1 (tetratricopeptide repeat domain 1)
- TUBB (tubulin beta class I)
- DNTTIP2 (deoxynucleotidyltransferase terminal interacting protein 2)
- IGFBP5 (insulin like growth factor binding protein 5)
- RHOB (ras homolog family member B)
- NCSTN (nicastrin)
- ITGB3 (integrin subunit beta 3)
- PEPD (peptidase D)
- DNAJB1 (DnaJ heat shock protein family (Hsp40) member B1)
- AMOTL2 (angiomotin like 2)
- MMP3 (matrix metallopeptidase 3)
- RHOA (ras homolog family member A)
- CYB5R3 (cytochrome b5 reductase 3)
- TBC1D8 (TBC1 domain family member 8)
- CALM1 (calmodulin 1)
- PEMT (phosphatidylethanolamine N-methyltransferase)
- STAU1 (staufen double-stranded RNA binding protein 1)
- APOA1 (apolipoprotein A1)
- ZNF638 (zinc finger protein 638)
- ITGA9 (integrin subunit alpha 9)
- USP42 (ubiquitin specific peptidase 42)
- C1RL (complement C1r subcomponent like)
- MAP1A (microtubule associated protein 1A)
- RIMS4 (regulating synaptic membrane exocytosis 4)
- DSEL (dermatan sulfate epimerase like)
- TMEM168 (transmembrane protein 168)
- RHOC (ras homolog family member C)
- MPPED1 (metallophosphoesterase domain containing 1)
- CSNK2A2 (casein kinase 2 alpha 2)
- CSNK2A1 (casein kinase 2 alpha 1)
- ACP5 (acid phosphatase 5, tartrate resistant)
- MARCKS (myristoylated alanine rich protein kinase C substrate)
- CHD1 (chromodomain helicase DNA binding protein 1)
- RPL5 (ribosomal protein L5)
- BCAR1 (BCAR1 scaffold protein, Cas family member)
- MAP1B (microtubule associated protein 1B)
- SSB (small RNA binding exonuclease protection factor La)
- KCNIP1 (potassium voltage-gated channel interacting protein 1)
- BAG6 (BAG cochaperone 6)
- SYK (spleen associated tyrosine kinase)
- ITGB1 (integrin subunit beta 1)
- ZNF804A (zinc finger protein 804A)
- ATP2A2 (ATPase sarcoplasmic/endoplasmic reticulum Ca2+ transporting 2)
- HBA2 (hemoglobin subunit alpha 2)
- ABCF3 (ATP binding cassette subfamily F member 3)
- EPAS1 (endothelial PAS domain protein 1)
- SNAPIN (SNAP associated protein)
- HMGN1 (high mobility group nucleosome binding domain 1)
- CASP3 (caspase 3)
- CTNNBL1 (catenin beta like 1)
- PDLIM7 (PDZ and LIM domain 7)
- NCKAP1 (NCK associated protein 1)
- STK39 (serine/threonine kinase 39)
- CMTM3 (CKLF like MARVEL transmembrane domain containing 3)
- MAP3K14 (mitogen-activated protein kinase kinase kinase 14)
- RANBP9 (RAN binding protein 9)
- SLC39A6 (solute carrier family 39 member 6)
- UBQLN4 (ubiquilin 4)
- BRD3 (bromodomain containing 3)
- ITGA5 (integrin subunit alpha 5)
- CASP8 (caspase 8)
- MMP7 (matrix metallopeptidase 7)
- F2 (coagulation factor II, thrombin)
- CISD2 (CDGSH iron sulfur domain 2)
